# calmodulin-activated 3',5'-cyclic-GMP phosphodiesterase activity (GO:0048101)

Organism: Homo sapiens
Source: miEAA, GO Annotations indirect mature

microRNAs (30):
- hsa-miR-1248
- hsa-miR-1264
- hsa-miR-133a-3p
- hsa-miR-133b
- hsa-miR-149-5p
- hsa-miR-2117
- hsa-miR-3064-5p
- hsa-miR-3191-5p
- hsa-miR-326
- hsa-miR-330-5p
- hsa-miR-3691-3p
- hsa-miR-4273
- hsa-miR-4677-5p
- hsa-miR-4698
- hsa-miR-4794
- hsa-miR-5088-3p
- hsa-miR-515-5p
- hsa-miR-518c-5p
- hsa-miR-519d-5p
- hsa-miR-519e-5p
- hsa-miR-5587-5p
- hsa-miR-5695
- hsa-miR-5701
- hsa-miR-6504-5p
- hsa-miR-664a-5p
- hsa-miR-6739-3p
- hsa-miR-6764-3p
- hsa-miR-6824-3p
- hsa-miR-7156-5p
- hsa-miR-8063
